# adhd

Organism: Homo sapiens
Source: Harmonizome dataset GAD Gene-Disease Associations
Set type: disease
Association: gene-disease associations curated from genetic association studies
Measurement: genetic association by data aggregation from genome-wide association and other genetic association studies

A behavior disorder originating in childhood in which the essential features are signs of developmentally inappropriate inattention, impulsivity, and hyperactivity. Although most individuals have symptoms of both inattention and hyperactivity-impulsivity, one or the other pattern may be predominant. The disorder is more frequent in males than females. Onset is in childhood. Symptoms often attenuate during late adolescence although a minority experience the full complement of symptoms into mid-adulthood. (From DSM-IV) (Experimental Factor Ontology, EFO_0003888)

Genes (39):
DDC, NXPH1, SLC9A9, SLC1A3, DRD1, CDH13, ADRA2A, ADGRL3, CYP2A6, SLC6A2, DBH, COMT, DRD4, PRKG1, FLNC, HKDC1, HTR2A, LIN7C, HTR1A, ISL1, HCN1, DRD5, MAOA, ADHD1, NTF3,
TPH2, ITGA1, DRD2, PPM1H, MAOB, FGF10, GDNF, TCERG1L, SLC6A3, THRB, BDNF, SLC6A4, SNAP25, HK1
